# Yaba monkey tumor virus EEV host range protein

Organism: Homo sapiens
Source: Enrichr library Virus-Host PPI P-HIPSTer 2020
Set type: human proteins that interact, or are predicted to interact, with a virus or viral protein
Resource: http://phipster.org/

Genes (29):
EZR, CDK2, SELP, SELE, YWHAH, BRCA1, GRB2, CD8A, STAT1, F13B, CSMD3, FN1, STAT3, BAG3, SRPX, SRC, CD46, LILRB2, PAPPA, YWHAQ, YWHAB, YWHAG, EP300, YWHAZ, VCAM1,
YWHAE, CD55, SFN, ARHGEF4
